adult lethal WBPhenotype:0000060
Caenorhabditis elegans, WormEnrichr library RNAi Phenotypes WormBase 2018

Set type: genes associated with a phenotype

Genes (77):
abi-1, unc-112, unc-40, chc-1, pes-8, sluh-7, moc-5, vps-24, gfi-2, rpn-11, mup-4, rbx-1, gcy-33, rab-1, ceh-20, cdt-1, cgh-1, nxf-1, pat-3, ntl-2.1, pat-6, K10G9.2, let-70, sacy-1, copz-1,
ell-1, hbl-1, ubc-12, hel-1, atp-4, let-805, sdc-2, pcf-11, emb-9, tif-1A, sur-2, rps-9, tag-335, mig-6, sftb-1, smc-3, C52E4.12, cct-5, plk-1, cyl-1, cyk-1, rpb-2, F49H6.5, F35H10.5, vha-12,
rnr-2, cua-1, lin-41, bli-5, pqn-41, swd-2.2, lgc-54, copb-1, gbf-1, lam-2, hpo-8, mel-28, let-711, hsf-1, C52E4.7, ifb-1, mgrn-1, elt-1, unc-52, mdt-15, ifc-2, mca-3, alh-4, rpn-6.1, let-767,
nhr-67, uba-1
